P4.p hermaphrodite
Caenorhabditis elegans, WormBase anatomy annotations

descendent cell of post-embryonic blast cell P4, posterior, in hermaphrodite.

Identifier: WBbt:0008117
Parent terms: is a P4.p; is a vulval precursor cell

Genes expressed here (63):
- acds-10 (Acyl-CoA dehydrogenase family member 11): WBPaper00026909
- alg-1 (Protein argonaute-1): WBPaper00034755
- alx-1 (Apoptosis-linked gene 2-interacting protein X 1): WBPaper00026869
- apr-1 (Adenomatous polyposis coli protein;Adenomatous polyposis coli protein-related protein 1): WBPaper00003991
- atg-4.1 (Cysteine protease atg-4.1): WBPaper00029055
- bar-1 (Beta-catenin/armadillo-related protein 1): WBPaper00003200
- ceh-20 (Homeobox protein ceh-20): WBPaper00025016; WBPaper00028766; WBPaper00035102
- chw-1 (CHp/Wrch Rho-like protein homolog): WBPaper00047137
- cki-1 (Cyclin-dependent kinase inhibitor 1): WBPaper00003201; WBPaper00029059
- cki-2 (Cyclin-dependent kinase inhibitor domain-containing protein): WBPaper00034720
- dab-1 (PID domain-containing protein): WBPaper00006219
- daf-12 (Nuclear hormone receptor HR3;Nuclear hormone receptor family member daf-12): WBPaper00004181
- ddb-1 (DNA damage-binding protein 1): WBPaper00028868
- dpl-1 (Transcription factor dpl-1): WBPaper00004635
- dpy-22 (Mediator of RNA polymerase II transcription subunit 12): WBPaper00005632
- ect-2 (Protein ECT2): WBPaper00026774
- egl-18 (Putative transcription factor egl-18): WBPaper00005609
- eor-1 (C2H2-type domain-containing protein;Zinc finger protein): WBPaper00005344
- eor-2 (EOR-2): WBPaper00005344
- eps-8 (SAM domain-containing protein;SH3 domain-containing protein): WBPaper00027626
- evl-20 (ADP-ribosylation factor-like protein 2): WBPaper00005256
- gon-14 (HAT C-terminal dimerization domain-containing protein): WBPaper00026963
- lag-2 (Protein lag-2): WBPaper00006450
- let-23 (Receptor tyrosine-protein kinase let-23;receptor protein-tyrosine kinase): WBPaper00002436; WBPaper00003566
- let-418 (Protein let-418): WBPaper00004491
- let-502 (Rho-associated protein kinase let-502): WBPaper00041530
- let-60 (Ras protein let-60): WBPaper00003049
- let-765 (Protein strawberry notch homolog): WBPaper00036029
- lin-12 (lin-12/Notch intracellular domain): WBPaper00003203; WBPaper00002277; WBPaper00041920
- lin-13 (Zinc finger protein lin-13): uncertain, WBPaper00004202
- lin-14 (Protein lin-14): WBPaper00001137; WBPaper00001468
- lin-25 (Protein lin-25): WBPaper00003330
- lin-31 (Protein lin-31): WBPaper00003078; WBPaper00004442
- lin-35 (Retinoblastoma-like protein homolog lin-35): WBPaper00003329
- lin-36 (Protein lin-36): WBPaper00003632
- lin-39 (Homeobox protein lin-39): WBPaper00001767; WBPaper00003007; WBPaper00027035; 1 more
- lin-53 (putative histone-binding protein lin-53): WBPaper00003329
- lip-1 (Dual specificity protein phosphatase lip-1): WBPaper00004542
- mir-84 (ncRNA): WBPaper00025025
- nhr-25 (Nuclear hormone receptor family member nhr-25): WBPaper00024419
- osm-11 (Notch ligand osm-11): WBPaper00032102
- plx-1 (Sema domain-containing protein): WBPaper00005257; WBPaper00025240
- pry-1 (Axin-like protein pry-1): WBPaper00005278
- puf-8 (PUM-HD domain-containing protein): WBPaper00028346
- ref-2 (Zinc finger transcription factor ref-2): WBPaper00005355
- sel-1 (S5 DRBM domain-containing protein): WBPaper00002660
- sel-2 (Putative neurobeachin homolog): WBPaper00028987 | uncertain, WBPaper00005281
- sel-8 (Protein lag-3): WBPaper00004207
- sem-4 (Spalt-like protein sem-4): WBPaper00004300
- sem-5 (Sex muscle abnormal protein 5): WBPaper00027119
- set-1 (Histone-lysine N-methyltransferase set-1;SET domain-containing protein): WBPaper00005352
- set-16 (PHD-type domain-containing protein): WBPaper00035979
- set-2 (Histone-lysine N-methyltransferase set-2): WBPaper00032309; WBPaper00035979
- smo-1 (Small ubiquitin-related modifier): WBPaper00024467
- smp-1 (Sema domain-containing protein;Semaphorin-1A): WBPaper00025240
- sop-3 (Mediator complex subunit 1;Mediator of RNA polymerase II transcription subunit 1.1): WBPaper00004616
- sur-2 (Mediator of RNA polymerase II transcription subunit 23): WBPaper00002286
- sur-5 (Acetoacetyl-CoA synthetase): WBPaper00003142
- trr-1 (Transcription-associated protein 1): WBPaper00013412
- unc-62 (Homeobox protein unc-62): WBPaper00029055; WBPaper00035102
- vav-1 (Protein vav;Protein vav-1): WBPaper00026909
- vrk-1 (Serine/threonine-protein kinase VRK1): WBPaper00035100
- wdr-5.1 (WD repeat-containing protein wdr-5.1): WBPaper00032309
